Set: embryonic appendage morphogenesis
Species: Homo sapiens
Database: Harmonizome dataset GO Biological Process Annotations 2015
Description: The process, occurring in the embryo, by which the anatomical structures of the appendage are generated and organized. An appendage is an organ or part that is attached to the trunk of an organism, such as a limb or a branch. (Gene Ontology, GO_0035113)
Link: http://amigo.geneontology.org/amigo/term/GO:0035113
Set type: biological process

Genes (89):
ACD, AFF3, ALDH1A2, ALX1, ALX3, ALX4, BMP4, BMP7, CHD7, CRABP2, CTNNB1, CYP26B1, DICER1, DKK1, DLX5, DLX6, DYNC2H1, EN1, FBN2, FBXW4, FGF4, FGF8, FGF9, FGFR1, FRAS1,
GDF5, GJA5, GNAS, GPC3, GREM1, HOXA10, HOXA11, HOXA13, HOXA9, HOXC10, HOXD10, HOXD11, HOXD9, IFT122, LEF1, LNPK, LRP5, LRP6, MBNL1, MECOM, MED1, MEGF8, MSX1, MSX2, MYH3,
NIPBL, NOTCH1, NOTCH2, OSR1, OSR2, PBX1, PBX2, PITX1, PITX2, PRRX1, PRRX2, PSEN1, PSEN2, PTCH1, RARB, RARG, RDH10, RPGRIP1L, RSPO2, RUNX2, SALL4, SHH, SHOX2, SKI, SMARCA4,
SP8, SP9, TBX3, TBX4, TBX5, TFAP2A, TP63, TWIST1, WDR19, WNT3, WNT7A, WNT9A, ZBTB16, ZNF358
